# solute:proton symporter activity

Organism: Escherichia coli K-12
Source: Gene Ontology annotations
Aspect: molecular function
Evidence codes: IBA biological aspect of ancestor; IDA direct assay; IEA electronic annotation; RCA reviewed computational analysis

Enables the transfer of a solute or solutes from one side of a membrane to the other according to the reaction: solute(out) + H+(out) = solute(in) + H+(in).

Genes annotated directly (10):
- adeP (adenine:H(+) symporter): enables, IDA PMID:413544
- codB (cytosine transporter): enables, RCA PMID:10082980
- dgoT (D-galactonate:H(+) symporter): enables, IDA PMID:31083648
- glcA (glycolate/lactate:H(+) symporter GlcA): enables, IDA PMID:11785976; IBA
- lldP (lactate/glycolate:H(+) symporter LldP): enables, IDA PMID:8407843; IBA
- pitA (metal phosphate:H(+) symporter PitA): enables, IDA PMID:346064
- plaP (putrescine:H(+) symporter PlaP): enables, IDA PMID:21266585; IEA
- puuP (putrescine:H(+) symporter PuuP): enables, IDA PMID:15590624; IEA
- tdcC (threonine/serine:H(+) symporter TdcC): enables, IDA PMID:2115866
- zntB (Zn(2(+)):H(+) symporter): enables, IDA PMID:29101379

Further genes annotated to more specific terms (29):
frwC, frvB, dtpA, setB, xylE, fucP, dtpB, gltP, dtpD, nupG, galP, dtpC, proP, dctA, mhpT, fruA, kdgT, kup, hcaT, lacY, setC, cysZ, nupC, gabP, mngA,
setA, satP, nanT, gntP

Identifier: GO:0015295
Synonyms: solute:hydrogen symporter activity
Parent terms: is a proton transmembrane transporter activity; is a solute:monoatomic cation symporter activity
Child terms with annotated genes: amino acid:proton symporter activity (3); carbohydrate:proton symporter activity (15); sulfate:proton symporter activity (1); peptide:proton symporter activity (4); acetate:proton symporter activity (1); malate:proton symporter activity (1); potassium:proton symporter activity (1); nucleoside:proton symporter activity (2); sialic acid:proton symporter activity (1); 3-hydroxyphenyl propionate:proton symporter activity (1)
